Organism: Homo sapiens
Source: Enrichr library Rare Diseases AutoRIF Gene Lists
Set type: genes associated with a disease
Resource: https://amp.pharm.mssm.edu/geneshot/

Genes (81):
ACTB, ACTG1, AGA, AKT1, AKT2, AKT3, ARFGEF2, ARX, BDNF, BRAF, C3, CA1, CA4, CALB2, CASP3, CD34, CD68, CDK5, CTNNB1, DCC, DCX, DEPDC5, DYNC1H1, ECD, EGF,
FGFR3, FH, FOS, FOXP1, GATA3, GFAP, HP, KIF2A, KIF5C, L1CAM, LAMA1, MAP1B, MAP2, MAPT, MARS1, MCC, MKI67, MTOR, MYC, NES, NGF, NPRL2, NPRL3, NPY, NRAS,
OFD1, PCNA, PDK1, PIK3CA, PIK3R2, POLE, POR, PTEN, RELN, RHEB, SATB2, SLC12A2, SRI, STAT3, TBC1D7, TBR1, TG, TGFB3, TLR4, TRIO, TSC1, TSC2, TUBA1A, TUBA8, TUBB,
TUBB2B, TUBB3, TUBG1, VLDLR, WNT1, ZNF597

Gene list: Hemimegalencephaly
